Organism: Escherichia coli K-12
Source: Gene Ontology annotations
Aspect: molecular function
Evidence codes: IDA direct assay

Genes annotated directly (4):
- cyoA (cytochrome bo3 subunit 2): enables, IDA PMID:1850294; IDA PMID:2544445
- cyoD (cytochrome bo3 subunit 4): enables, IDA PMID:1850294; IDA PMID:2544445
- cyoB (cytochrome bo3 subunit 1): enables, IDA PMID:1850294; IDA PMID:2544445
- cyoC (cytochrome bo3 subunit 3): enables, IDA PMID:1850294; IDA PMID:2544445

Complexes and other annotated entities (1):
- Cytochrome bo3 ubiquinol oxidase complex: enables, IDA PMID:11017202

Further genes annotated to more specific terms (24):
- appB (cytochrome bd-II subunit 2)
- appC (cytochrome bd-II subunit 1)
- hycC (hydrogenase 3 membrane subunit HycC)
- hycE (hydrogenase 3 large subunit)
- hycG (hydrogenase 3)
- hyfB (hydrogenase 4 component B)
- hyfD (hydrogenase 4 component D)
- hyfG (hydrogenase 4 catalytic subunit HyfG)
- hyfI (hydrogenase 4 catalytic subunit HyfI)
- ndh (NADH:quinone oxidoreductase II)
- nuoA (NADH:quinone oxidoreductase subunit A)
- nuoB (NADH:quinone oxidoreductase subunit B)
- nuoC (NADH:quinone oxidoreductase subunit CD)
- nuoE (NADH:quinone oxidoreductase subunit E)
- nuoF (NADH:quinone oxidoreductase subunit F)
- nuoG (NADH:quinone oxidoreductase subunit G)
- nuoH (NADH:quinone oxidoreductase subunit H)
- nuoJ (NADH:quinone oxidoreductase subunit J)
- nuoK (NADH:quinone oxidoreductase subunit K)
- nuoL (NADH:quinone oxidoreductase subunit L)
- nuoM (NADH:quinone oxidoreductase subunit M)
- nuoN (NADH:quinone oxidoreductase subunit N)
- pntA (pyridine nucleotide transhydrogenase subunit alpha)
- pntB (pyridine nucleotide transhydrogenase subunit beta)

GO term: oxidoreduction-driven active transmembrane transporter activity
Primary active transport of a solute across a membrane, driven by exothermic flow of electrons from a reduced substrate to an oxidized substrate. Primary active transport is catalysis of the transport of a solute across a membrane, up the solute's concentration gradient, by binding the solute and undergoing a series of conformational changes. Transport works equally well in either direction and is driven by a primary energy source.
Identifier: GO:0015453
Synonyms: oxidoreduction-driven transporter
Parent terms: is a primary active transmembrane transporter activity
Child terms with annotated genes: cytochrome-c oxidase activity (3); NADH dehydrogenase (ubiquinone) activity (20); proton-translocating NAD(P)+ transhydrogenase activity (2); cytochrome bo3 ubiquinol oxidase activity (6)
